negative regulation of type B pancreatic cell development (GO:2000077)
Homo sapiens, miEAA, GO Annotations indirect mature

microRNAs (71):
hsa-let-7a-3p hsa-let-7b-3p hsa-let-7b-5p hsa-let-7c-5p hsa-let-7f-1-3p hsa-let-7f-2-3p hsa-miR-1185-1-3p hsa-miR-1185-2-3p hsa-miR-1246 hsa-miR-1277-5p hsa-miR-129-1-3p hsa-miR-1297 hsa-miR-149-5p hsa-miR-155-5p hsa-miR-15a-5p hsa-miR-15b-5p hsa-miR-16-5p hsa-miR-182-5p hsa-miR-183-5p hsa-miR-190a-3p hsa-miR-1910-5p hsa-miR-195-5p hsa-miR-199a-5p hsa-miR-203a-3p hsa-miR-224-5p
hsa-miR-26a-1-3p hsa-miR-26a-5p hsa-miR-26b-5p hsa-miR-27a-3p hsa-miR-29a-3p hsa-miR-29a-5p hsa-miR-29b-3p hsa-miR-3065-3p hsa-miR-33a-3p hsa-miR-346 hsa-miR-3606-3p hsa-miR-369-3p hsa-miR-374a-5p hsa-miR-374b-5p hsa-miR-377-3p hsa-miR-383-3p hsa-miR-409-3p hsa-miR-409-5p hsa-miR-410-3p hsa-miR-425-5p hsa-miR-4465 hsa-miR-4643 hsa-miR-4789-5p hsa-miR-501-5p hsa-miR-5011-5p
hsa-miR-513a-3p hsa-miR-513c-3p hsa-miR-548c-3p hsa-miR-5683 hsa-miR-5692b hsa-miR-5692c hsa-miR-5697 hsa-miR-6083 hsa-miR-616-5p hsa-miR-6787-3p hsa-miR-744-5p hsa-miR-769-5p hsa-miR-8064 hsa-miR-8485 hsa-miR-877-3p hsa-miR-9-5p hsa-miR-92a-3p hsa-miR-942-5p hsa-miR-96-5p hsa-miR-98-3p hsa-miR-99b-3p
